# dicarboxylic acid transport (GO:0006835)

Organism: Homo sapiens
Source: miEAA, GO Annotations indirect mature

microRNAs (15):
hsa-miR-1-3p, hsa-miR-6736-3p, hsa-miR-6501-3p, hsa-miR-6504-5p, hsa-miR-221-5p, hsa-miR-222-3p, hsa-miR-6762-3p, hsa-miR-4793-5p, hsa-miR-193b-3p, hsa-miR-647, hsa-miR-4660, hsa-miR-604, hsa-miR-3064-5p, hsa-miR-8073, hsa-miR-4726-3p
